interleukin-18 receptor complex
Canis lupus familiaris, Gene Ontology annotations

A protein complex that binds interleukin-18; comprises an alpha and a beta subunit.

Identifier: GO:0045092
Synonyms: IL-18 receptor complex
Parent terms: is a plasma membrane signaling receptor complex
Aspect: cellular component
Evidence codes: IEA electronic annotation

Genes annotated directly (2):
- IL18R1 (interleukin 18 receptor 1): part of, IEA
- IL18RAP (interleukin 18 receptor accessory protein): part of, IEA
